Set: Ki-1+ Anaplastic Large Cell Lymphoma
Species: Homo sapiens
Database: Enrichr library DisGeNET
Set type: genes associated with a disease
Resource: https://www.disgenet.org

Genes (227):
STAT3 TMOD1 ERBB4 MUC1 JUNB ZNF569 S100A10 HNRNPD PRSS1 ICAM1 PRSS3 CD40 BCL2A1 DUSP22 INSR ACVRL1 BCL10 NFATC1 IL2 KIT PAX5 TNFRSF1B EML4 TPM3 CD52
NFKB1 CLTC IL1R1 MAGEH1 SERPINB9 TRIM32 BCL6 CCR3 ZNF253 GNLY ADARB1 MTOR TIMP1 CDKN1B SPN PTPN6 PIK3CG HSPA1B RPTN MAPK8 BTK RB1 IGH FUT1 ABCB1
RPS6 TSPYL2 NR0B2 ZNF629 WDR48 AKT1 HSPA1A ALLC ID2 CD96 ZAP70 CKAP4 FUT4 CASP8 MCL1 PTN TFG TNFSF8 RAG1 IL17A TNFRSF8 NOTCH1 TCF7 PIK3CD TP53INP1
IL10 TIA1 MAPK14 ANPEP SKAP1 NOS1 RNF213 EZH2 ALK CLTCL1 CLIP1 CASP3 COIL RIPK1 RTEL1 RIMS2 NCAM1 CARS2 PTEN TCHHL1 IFNG ZNF436 FOXO3 FASLG TP53
PDGFRB FLT4 RGL4 MIR29A NOS2 RPS6KB1 MIR494 TRAF1 PTK2B PRDM1 PSIP1 PRSS2 PDGFRA FGFR4 TBC1D9 BSG UVRAG GZMB NRP1 NTRK1 RREB1 PTPRC NFKB2 TP63 PRF1
BCL2L1 SLC12A9 YY1 ETS1 SERPINA1 CDK6 CDKN2B CDKN2A PIK3CB DPP4 TRAF2 SMG1 BCL2 CSF2 TWIST1 PEDS1-UBE2V1 CALM2 NPM1 COL15A1 IL18R1 PNLIP CCND1 TRAP1 CEBPB MIR150
BACH1 ARHGEF7 ETFA TNFRSF1A MUM1 CDKN1A FAS CDC42 IL9 BAX FRA7H MIR17HG CIB1 MYH9 MIR155 RBAK ZNF763 PEDS1 HOXC5 RAG2 IL6 IRF4 MYC TRBV20OR9-2 NGF
JAK3 MSN ASCC1 HSP90AA1 PRH2 FOXO1 MIR135B MDK ARNT GTF2H4 GRAP2 DOK2 CDK9 CD274 TNF RPE65 CCNT1 BCL2L11 PIK3CA BCL3 EBI3 PTPN11 ITK JUN PDLIM7
ZNF652 HRNR CD68 VEGFA SLPI E2F2 CLU FKBP4 GRB2 PRH1 CFLAR MAPK3 LGALS1 CCL11 FLT3 GDE1 CARS1 UBE2V1 MIR146A IL22 CSF1R ATIC SOCS3 PDLIM2 IL17D
HOXC6 HNF1A
